GO term: negative regulation of metanephric nephron tubule epithelial cell differentiation
Species: Sus scrofa
Database: Gene Ontology annotations
Description: Any process that decreases the frequency, rate or extent of metanephric nephron tubule epithelial cell differentiation.
Identifier: GO:0072308
Parent terms: is a negative regulation of nephron tubule epithelial cell differentiation; is a regulation of metanephric nephron tubule epithelial cell differentiation
Regulates: negatively regulates metanephric nephron tubule epithelial cell differentiation
Aspect: biological process
Evidence codes: ISS sequence or structural similarity

Genes annotated directly (1):
- STAT1 (signal transducer and activator of transcription 1): involved in, ISS
